Organism: Homo sapiens
Source: ChEA3 tissue library, all tissues
Content: genes co-expressed with the factor in samples of this tissue

Co-expressed genes (300):
RP11-74D7.1, PPP2R5C, RPS2P41, XCL1, SRSF6, SRPRB, LCLAT1, ZNF417, TCF23, WDR25, EIF2S3, ALG10B, SNRPGP3, RRP15, IL12RB2, METTL6, STRN3, RP11-307A17.2, DNAJC3, PCDHGA8, TMEM220, CNEP1R1, C2orf92, CTD-2547L16.3, RP11-382A20.3,
RP11-169L17.3, TBL1XR1, ANKRD10, SENP5, RO60, TMEM105, IZUMO2, ZNF16, LSM12, NEDD1, PRDX3P1, BAG4, MKRN9P, DNAJC16, PTEN, RP5-1000K24.2, SERAC1, OLA1P3, CTD-2017C7.3, USHBP1, OPRD1, SLC30A7, YWHAQP5, EIF4E, ZNF570,
AP002962.1, PDE6A, ZNF626, CYP27C1, XCL2, ZNF876P, RP1-290F12.3, PCDHB7, CCDC90B, RP4-814D15.1, AP006285.1, AP006285.2, RP11-500M8.7, PPP1R12A, SRSF3, NPHS1, RP4-635E18.9, GINS4, THUMPD1, ACOXL, GOLIM4, FAM86B2, MRPL42, CTD-2192J16.17, HCAR1,
RP4-738P11.3, SFXN2, RP11-2I17.1, NCMAP, CSNK1A1, ARL17B, CTC-281F24.3, PRXL2C, LETM1P2, PAFAH1B2, OR7D2, TAF8, ZBTB25, PPP1CB, DYNAP, ZNF814, ZNF835, ORC3, SLC25A5P7, ZNF713, HTN1, ZBTB8B, ZNF969P, CATSPERG, TRA2A,
FLJ42102, ZCCHC4, RP11-44F14.1, BRS3, TAF9B, CNOT9, MORF4L1, PKD1L2, TMEM33, POU5F2, AP4S1, MPV17L, KAT6B, RP11-624J6.2, ZNF486, C6orf62, ARHGAP28, ADGRD2, SET, LLPH, C12orf60, ZNF674, PAAF1, CCDC122, BP-2171C21.2,
TRIM73, BCL2L15, C1orf174, PGM3, TMEM68, RP11-606M12.1, MORN3, ZNF99, RPS26P4, DUSP19, ZNF451, SLC22A11, UBE2N, TMEM184C, FOXL2NB, CACUL1, TMTC3, RP11-15G8.1, RP11-208P4.1, DNAJC12, C18orf32, ZNF208, MAPK1IP1L, CA5A, DCAF13P2,
RFX6, SPATA6L, CTD-2206N4.4, FBXO48, SAR1A, NDUFA9, AC110926.4, CFAP69, AP5S1, ADRA1A, ZNF714, CCDC38, GTF2IP7, KCNV1, ZNF382, ZNF347, CTD-2311M21.2, GAN, TERB1, SLC19A4P, AC010287.1, RP11-153M7.3, ASB18, ZNF793, EXOSC6,
ZNF233, UBE2Q2P2, NFYB, C2orf81, CABP4, ZNF525, LIN7C, ETNK1, APOC1P1, CFAP221, AARD, NPFFR1, GAPDHP74, SRBD1, CTD-2235C13.1, S100PBP, GAPDHP58, NANOGNB, DDX25, AP003068.18, MTFMT, ZNF546, RP11-217O12.1, GPR82, TM2D3,
ZNF665, TIMM21, ZNF180, SAG, POLN, ZNF566, CRLF3, TMEM236, INSL6, CATSPERB, RP11-266L9.1, FAM221A, SDCBP, C3orf49, ZNF121, ZNF785, ZNG1A, RP11-74M13.4, ZNF850, EEF1AKMT3, ELOVL6, ZNF100, RP11-77H9.1, AC016712.1, ZNF224,
FAM9C, STEEP1, TMEM116, RAD52, RP11-386I23.1, FAAP24, RP11-526D8.11, DNAJC24, ZDHHC15, F2RL3, C9orf85, MCF2L2, DCUN1D1, RP11-680E19.1, MOSPD1, GLB1L3, RPL3P11, TTF2, DLEU1, FBXO36, LINC02898, POC1B, ASPA, ZNF253, CRX,
ZNF273, RGS9, METTL16, SEC22B, ZNF684, MDM4, KLC3, MARVELD2, CSTL1, CFAP97D1, LYRM7, HMGN2P46, ZMYM1, SPMIP8, LINC03042, MPHOSPH9, MANSC1, TOR1AIP2, DTD2, HIGD1A, ZNF605, TMEM212, AC007040.11, RP13-130D24.1, ACER1,
SLIRP-OT1, FTLP2, ZNF669, APIP, NAPG, SKA1, TMEM213, CHP1, EFCAB11, ZNF442, ZNF320, UBE4A, MBD5, SMIM8, CCDC169, MBIP, MRPS17, FAM227A, KCTD19, ZNF774, AL365202.1, SLC30A2, SKP1, LHFPL5, NDUFAF6

Transcription factor: ZNF28 (zinc finger protein 28)
